Organism: Mus musculus
Source: miEAA, NPInter mature

microRNAs (1):
mmu-miR-6240

microRNA set: 2410141K09Rik
